Organism: Homo sapiens
Source: MSigDB 2026.2.Hs, GO biological process

Members (7):
AKR1D1 CYP27A1 CYP39A1 CYP46A1 CYP7A1 SCARF1 SNX17

Set: GOBP_CHOLESTEROL_CATABOLIC_PROCESS
cholesterol catabolic process
Exact source: GO:0006707
